Set: TYK-NU
Species: Homo sapiens
Database: Harmonizome dataset COSMIC Cell Line Gene Mutation Profiles
Set type: cell line
Association: gene-cell line associations by mutation of gene in cell line
Measurement: gene mutation by data aggregation

Genes (637):
FAM186B, PDCL3, METTL14, LY6H, CLUH, STK39, HRNR, ANKHD1, ISOC1, DYRK3, LRP2, NAV3, ZKSCAN2, SLC9C2, NBEA, NASP, ZNF691, RASAL2, SCTR, RAD51AP2, OR52E8, SPAG16, TRIB1, ZNF426, ANKRD26,
DZIP1L, GPR146, HMCN1, PER2, SCP2, RTEL1, DLL1, MGA, DNAH12, KDM8, APOBEC4, PRDM10, MUC16, GBA1, APTX, WDR33, FER1L6, GRK1, SGCG, TNXB, ADAMTS2, ZFHX4, IL6R, GREB1, CEP170,
ABCC12, C1RL, RNF20, RPL10A, ABCA9, PROC, HTR1D, IGSF22, PKD1, SLC27A6, MYLK, VPS13C, TYRP1, PNPLA3, GLI3, PGK2, NUMA1, IWS1, FIGLA, NEFH, MPHOSPH10, MYH4, GJC3, RNPS1, NCKAP5,
EPAS1, TPTE, CDK12, KIR3DL3, MSH4, NRSN1, AMOTL2, TNFRSF13B, ENTREP2, ERN2, SEPTIN12, AMPH, HLA-F, SFT2D2, ASTN1, ADGRF4, ZNF266, ZNF596, HYDIN, ZP1, FATE1, GPC3, SLC4A10, OR51F1, MED17,
ADAM18, POLE, SLC35A5, H2AC17, AKAP13, PALB2, TTK, SSBP2, U2SURP, ADGB, L3MBTL4, BIRC6, OR13C2, NPFFR2, KIF20A, FSCN2, PLEKHG4, ACOT13, ZDHHC17, KAT6A, OR6C4, PKP2, IGSF1, VEPH1, PAPOLG,
TTN, IDUA, ZBTB20, DOT1L, TULP1, PRDM11, SEMA3E, SERPINA7, TMPRSS3, KRABD2, PDGFD, ABHD11, LRRC32, PRAMEF11, SLC7A8, KIRREL2, DACT3, NR4A2, C1D, KIF5C, CHFR, ZP4, RHBDF2, PDP2, GPAT2,
EPHA3, KDM5A, COL4A2, ARAP3, CARMIL2, CSMD1, CCDC47, CADM1, SPTAN1, SALL2, RAB3A, FLJ34521, HACD1, ZNF234, USP8, CYRIA, AKNAD1, SLC15A1, SOX5, TP53BP2, ZNF451, FXR1, RIPOR1, BSDC1, CCZ1,
MMP9, PRDM2, UNKL, ERCC4, FAM149A, ZNF687, TTF1, SLC6A4, PGAP6, TNRC6B, KIF13A, STON2, PLXDC2, HLA-C, TBC1D8, SBF1, CACNA1H, VPS13B, DRD3, ATP10B, DENND1C, ENO3, CRHR1, SLC35B2, NEMP2,
TRIM67, RAPGEF6, EGFR, SULT1C4, SLC2A4, DBP, BTN2A1, FRYL, CHUK, OBSCN, BCOR, PSG6, PRAMEF10, MYO1D, UACA, RASSF9, ABCB6, PSMD9, CLNK, TCHH, CA5BP1, SLC29A2, ECI1, ABCA12, DCAF4L1,
TMOD2, MYO7B, IFT122, NR2C2, BCAM, EPB41L4A, LIN37, ZNF609, GIGYF2, ADCY3, SETD1A, POU4F1, BIRC7, KCNMA1, RRM1, CHD5, UBAC1, REV1, RIMS2, MSH6, GPR156, MUC6, NRAS, DHCR7, ADIPOQ,
EHMT1, NRP2, NTN1, KCTD9P2, CALHM1, CEP152, LRRIQ1, RALYL, OC90, ECSIT, TMEM33, RABGAP1, MPRIP, GUCA1B, TRIM36, FANCA, RERG, DNAH14, ALK, SLC22A15, AAK1, EPHA1, CHI3L1, PLPPR4, SUV39H2,
KIR2DL1, GAN, BCL11A, HNRNPUL2, FAM110B, SLC12A9, CD96, RAB3IL1, HSP90B1, TECTA, HOOK3, ZNF799, KRTAP10-11, RPL18, SLAMF1, CIAO2B, COG5, KIAA1549, ASZ1, UBAC2, CAND2, MOCS2, FAT2, OR2T12, FAM90A20,
EVC2, SIRT4, SLC38A12, ATG2B, RAB40B, PDGFB, FLG, CDH18, C8B, PDE5A, KIF1A, GREB1L, DDX55, DDR1, ANKRD17, KIAA1210, STOM, DNAH9, APOB, GCNA, ZMYND8, DECR1, CEP97, SVOPL, IGLL5,
MYOM2, C8G, LAMA5, PPARGC1A, ST14, QSOX1, PKHD1L1, ATRX, GTF2F2, DIAPH1, BAZ1A, KCNH8, RXFP3, DDX12P, TUBAL3, CPZ, OLFM4, PAPPA2, SCIN, LSG1, PCDHGA11, PCDHGB2, MET, DEDD, FLNC,
VPS13A, LAMA1, MYO9B, ESYT1, STAB2, EXPH5, KSR2, ACKR1, ESCO2, ABCA13, SH3RF3, NOBOX, USP47, MLC1, ARHGAP31, CPNE2, TP53, ERICH1, FAM76B, FAT3, ADAMTS14, GRK4, FCRL6, TRIM51, PLCB3,
RNF144A, KIFC3, OR2G6, NLRX1, ADAMTSL2, COBL, ESM1, ZNF81, ASIC2, FUCA1, PCDHB10, CFAP251, JPH4, PHF24, PDGFRB, SLC26A1, STN1, INPP5D, NKD1, OR4C13, PRPF4, TPP1, MUC2, MYH6, TCF4,
ZSCAN10, PDZD2, NR4A3, PRAMEF15, FGF11, PREX1, TAS2R42, CALM3, PIK3C2B, DMBT1, PIGQ, EPHA7, GIGYF1, RYR1, IFT172, THSD7B, KMT2C, ZC2HC1C, GJA8, PLA2R1, PPP2R5E, SBF2, DDX31, OSGIN1, OR4A15,
EDC4, OTOA, VWA3B, EFHC2, DNAH2, NLRP14, ROBO4, CDYL, CMKLR1, SAFB2, CYLD, ANKHD1-EIF4EBP3, EGFLAM, PPARG, MUC4, ZNF532, ATXN7L3, SPTB, IGHV1OR15-9, BRD3, SRPK1, TAOK2, SYTL1, SLC45A2, NOD2,
ZDHHC8, ASB13, FAM135B, NOTCH4, CCDC149, UGT2B10, TRANK1, CDC14A, ARHGAP40, FNDC7, ZBTB10, ACKR3, MYH13, MAST4, GFPT1, GUCY1A2, BCAT1, ZDHHC1, CREM, CDC42BPG, SLC25A3, RP1L1, RASGEF1C, SCN3A, DNAJC2,
USH2A, RELN, SH3TC1, SLC24A1, TUBA3E, GPR17, SYNJ2, USP21, GNPTAB, GPATCH1, NLRP2, MTFR1, GJB2, TRPC4, GFM2, IL17D, OR4C46, KIF21A, UBQLN3, ZIC5, ZNF827, KIAA0319, PADI3, ZNF423, IFT140,
XKR9, GPR157, TMX1, ARHGAP15, PKHD1, CDH5, L1TD1, PCDHGA5, ISM1, CUX2, DPYSL4, TTLL12, ANO5, LPA, METRNL, DLGAP2, LANCL1, CAMTA1, POM121C, ASPH, TP53I11, HTR1B, CEMIP, PHLDB2, PCNT,
ATP8A1, CUBN, CHD1L, PXDNL, SHISAL1, TAS2R10, GAPDHS, CX3CL1, CTAG2, ADAM2, STYXL2, THOC6, ZNF791, CHRM2, ANOS1, ELOA2, CSGALNACT2, TENM2, SEZ6L2, BRD10, PLEKHO1, EGR1, PKD2, NR0B1, SLC22A3,
SMG5, TPX2, SLC41A1, IFT88, TBR1, ZNF76, DNAH11, CSPP1, EHD2, SLC27A3, TUBB8, TRAPPC3L, MDN1, MMP26, BICD1, ZIK1, ECE2, ASAH1, FBLN1, PSG3, GPR87, POGLUT3, KCND2, IL12RB1, ZNF831,
MATN2, PSD2, DOCK7, TEX11, CES5A, FIGN, SLC4A1, PAPLN, ADGRF3, KIF13B, HHLA2, CST5, ATXN1, LMCD1, OSBPL3, HLA-DOA, ENTREP3, CHD7, ZNF90, FBXO16, CEP350, KIR2DL3, ADAM7, GORAB, GATA1,
BCAS3, NEB, SMOX, ACVRL1, PRDM7, FGFRL1, PDE6C, AGBL1, MTCL1, COX15, ZNF33A, SH3BP4, LRRC20, OR6T1, TRIOBP, SPATA2, OR51I1, ACTN3, PDS5A, HELQ, USF3, GAS6, SLCO1B3, ADAM30, TMPRSS7,
HLA-DRA, RNF212, SLC7A6OS, SYNE2, POFUT2, AKR1B10, SEL1L2, MORC1, LRRCC1, CYC1, MUC17, CD248
